Compound: PD233816
Species: Homo sapiens
Database: Probes & Drugs

Targets (6):
- MAPT (microtubule associated protein tau): biochemical pActivity 5.2
- AMPC: biochemical pActivity 4.4
- ALDH1A1 (aldehyde dehydrogenase 1 family member A1): biochemical pActivity 4.5
- HPGD (15-hydroxyprostaglandin dehydrogenase): biochemical pActivity 4.6
- HTT (huntingtin): biochemical pActivity 5.05
- KDM4E (lysine demethylase 4E): biochemical pActivity 4.55
